Organism: Homo sapiens
Source: Harmonizome dataset DrugBank Drug Targets
Set type: drug
Association: protein-drug associations by manual literature curation
Measurement: association by literature curation

Genes (8):
SLC22A6, CA12, CA2, SLC12A3, CA1, CA9, KCNMA1, CA4

Gene set: Hydrochlorothiazide
Link: http://www.drugbank.ca/drugs/DB00999
